glycogen storage disease X
Saccharomyces cerevisiae S288C, Alliance of Genome Resources disease annotations

A glycogen storage disease that has material basis in homozygous or compound heterozygous mutation in the PGAM2 gene, which encodes muscle phosphoglycerate mutase, on chromosome 7p13.

Identifier: DOID:0061285
Synonyms: Deficiency Mutase Phosphoglycerate; Dimauro Disease; GLYCOGEN STORAGE DISEASE TYPE X; Gsd10; Gsd X; Human muscle phosphoglycerate mutase deficiency
Parent terms: is a autosomal recessive disease; is a muscular disease; is a glycogen storage disease; is a kidney disease
Evidence codes: IEA electronic annotation

Associated genes (2):
- GPM2 (phosphoglycerate mutase family protein GPM2): implicated via orthology, IEA based on PGAM2 (Hsa)
- GPM1 (phosphoglycerate mutase GPM1): implicated via orthology, IEA based on PGAM2 (Hsa)
